GO term: protein myristoylation
Species: Xenopus tropicalis
Database: Gene Ontology annotations
Description: The covalent attachment of a myristoyl group to a protein.
Identifier: GO:0018377
Synonyms: protein amino acid myristoylation
Parent terms: is a protein lipidation; is a protein acylation
Aspect: biological process
Evidence codes: IBA biological aspect of ancestor

Genes annotated directly (1):
- acbd6 (acyl-CoA binding domain containing 6): involved in, IBA
